ATR
Homo sapiens, Enrichr library BioPlex 2017

Set type: proteins that physically interact with the named protein or belong to its complex
Resource: http://bioplex.hms.harvard.edu/

Genes (21):
- ALDH3A2 (aldehyde dehydrogenase 3 family member A2)
- ATRIP (ATR interacting protein)
- BSG (basigin (Ok blood group))
- CA14 (carbonic anhydrase 14)
- CD274 (CD274 molecule)
- CEACAM21 (CEA cell adhesion molecule 21)
- GYPA (glycophorin A (MNS blood group))
- GYPB (glycophorin B (MNS blood group))
- LYPD3 (LY6/PLAUR domain containing 3)
- NCR3LG1 (natural killer cell cytotoxicity receptor 3 ligand 1)
- OPRM1 (opioid receptor mu 1)
- PDGFRB (platelet derived growth factor receptor beta)
- PVR (PVR cell adhesion molecule)
- SCARA3 (scavenger receptor class A member 3)
- SCN2B (sodium voltage-gated channel beta subunit 2)
- SCN3B (sodium voltage-gated channel beta subunit 3)
- TNFRSF1A (TNF receptor superfamily member 1A)
- TNFSF8 (TNF superfamily member 8)
- VASN (vasorin)
- VSIG1 (V-set and immunoglobulin domain containing 1)
- VSIG2 (V-set and immunoglobulin domain containing 2)
